germline proliferation variant WBPhenotype:0000823
Caenorhabditis elegans, WormEnrichr library RNAi Phenotypes WormBase 2018

Set type: genes associated with a phenotype

Genes (31):
- epn-1 (ENTH domain-containing protein)
- spk-1 (Serine/threonine-protein kinase spk-1)
- aak-1 (5'-AMP-activated protein kinase catalytic subunit alpha-1)
- prg-1 (Piwi-like protein 1)
- cki-1 (Cyclin-dependent kinase inhibitor 1)
- cdc-25.1 (M-phase inducer phosphatase cdc-25.1)
- him-14 (MutS protein homolog him-14)
- D2045.5 (non-specific serine/threonine protein kinase)
- sma-2 (Dwarfin sma-2;MH2 domain-containing protein)
- T23G11.10 (uncharacterized protein)
- mrg-1 (Mortality factor related protein 1)
- cul-5 (Cullin-5)
- mpk-1 (Mitogen-activated protein kinase mpk-1)
- atx-2 (Ataxin-2 homolog;Sm domain-containing protein)
- fbf-1 (Fem-3 mRNA-binding factor 1)
- ccf-1 (CCR4-NOT transcription complex subunit 7)
- nos-2 (Nanos-type domain-containing protein)
- his-24 (Histone 24)
- fog-1 (RRM domain-containing protein)
- gls-1 (Germline survival defective-1)
- arl-5 (ADP-ribosylation factor-like protein 5)
- sel-8 (Protein lag-3)
- fbf-2 (Fem-3 mRNA-binding factor 2)
- cdk-1 (Cyclin-dependent kinase 1)
- cgh-1 (ATP-dependent RNA helicase cgh-1)
- smn-1 (Tudor domain-containing protein)
- mdf-1 (uncharacterized protein)
- hsp-1 (Heat shock protein hsp-1)
- mre-11 (Double-strand break repair protein mre-11)
- gld-1 (Female germline-specific tumor suppressor gld-1)
- aak-2 (5'-AMP-activated protein kinase catalytic subunit alpha-2)
